Organism: Homo sapiens
Source: Human Protein Atlas

Genes (248):
- ACSL6: (immune cell enhanced, 1.6 nTPM)
- ANXA2R (annexin A2 receptor): (group enriched, 59.9 nTPM)
- APOBEC3H: (group enriched, 19.4 nTPM)
- BCL11B: (group enriched, 2.4 nTPM)
- BEX5: (group enriched, 8.1 nTPM)
- BIN1: (group enriched, 187.4 nTPM)
- C1orf21: (group enriched, 2.0 nTPM)
- CAMK4: (group enriched, 13.4 nTPM)
- CCL5 (C-C motif chemokine ligand 5): (immune cell enhanced, 7136.0 nTPM)
- CD160: (group enriched, 73.0 nTPM)
- CD2: (group enriched, 713.9 nTPM)
- CD226: (group enriched, 22.5 nTPM)
- CD247: (group enriched, 205.8 nTPM)
- CD3D: (group enriched, 1338.7 nTPM)
- CD3E: (group enriched, 463.4 nTPM)
- CD3G: (group enriched, 196.4 nTPM)
- CD6: (group enriched, 48.4 nTPM)
- CD8A: (group enriched, 509.4 nTPM)
- CD8B: (group enriched, 602.5 nTPM)
- CD8B2: (group enriched, 18.8 nTPM)
- CD96: (group enriched, 85.2 nTPM)
- CDC20: (group enriched, 3.5 nTPM)
- CEP70: (group enriched, 2.3 nTPM)
- CHN1: (group enriched, 2.2 nTPM)
- CLEC2D: (group enriched, 208.9 nTPM)
- COL6A2: (group enriched, 2.4 nTPM)
- CTSW: (group enriched, 892.9 nTPM)
- DENND2D: (group enriched, 243.8 nTPM)
- DHRS3 (dehydrogenase/reductase 3): (group enriched, 41.0 nTPM)
- DKK3: (immune cell enhanced, 4.4 nTPM)
- DMTN: (group enriched, 1.6 nTPM)
- DOCK9: (group enriched, 1.7 nTPM)
- DRC2: (group enriched, 7.3 nTPM)
- ELOVL6: (group enriched, 1.3 nTPM)
- ENO2 (enolase 2): (group enriched, 11.4 nTPM)
- ENSG00000289723: (group enriched, 13.1 nTPM)
- EOMES: (group enriched, 19.4 nTPM)
- EPHA4: (group enriched, 1.7 nTPM)
- EVA1C: (group enriched, 3.2 nTPM)
- FAM171A1: (group enriched, 2.2 nTPM)
- FAM241B: (group enriched, 7.0 nTPM)
- FBXO32: (group enriched, 3.8 nTPM)
- FCRL6 (Fc receptor like 6): (group enriched, 134.3 nTPM)
- FGFBP2: (immune cell enhanced, 331.9 nTPM)
- FLT3LG: (group enriched, 102.0 nTPM)
- FXYD2: (group enriched, 14.8 nTPM)
- GATA3 (GATA binding protein 3): (group enriched, 34.4 nTPM)
- GLB1L3: (group enriched, 1.9 nTPM)
- GPR141: (group enriched, 4.3 nTPM)
- GPR15: (group enriched, 5.1 nTPM)
- GRAMD2B: (group enriched, 2.3 nTPM)
- GRAP2: (group enriched, 56.2 nTPM)
- GZMA (granzyme A): (group enriched, 922.8 nTPM)
- GZMH: (group enriched, 1389.7 nTPM)
- IFITM1: (group enriched, 3002.0 nTPM)
- IFNG: (group enriched, 6.6 nTPM)
- IFNL1: (group enriched, 2.7 nTPM)
- IGLV3-12: (group enriched, 4.0 nTPM)
- IL23A: (group enriched, 12.5 nTPM)
- IL7R: (group enriched, 151.1 nTPM)
- ITGAE: (immune cell enhanced, 3.7 nTPM)
- ITK (IL2 inducible T cell kinase): (group enriched, 53.5 nTPM)
- ITM2A: (group enriched, 170.3 nTPM)
- JAKMIP1: (group enriched, 22.3 nTPM)
- JAKMIP2: (group enriched, 5.5 nTPM)
- KCNA3 (potassium voltage-gated channel subfamily A member 3): (group enriched, 9.6 nTPM)
- KIF21A: (group enriched, 7.3 nTPM)
- KLRC4: (group enriched, 5.9 nTPM)
- KLRD1: (group enriched, 218.1 nTPM)
- KLRK1: (group enriched, 260.3 nTPM)
- KRTCAP3 (keratinocyte associated protein 3): (group enriched, 2.6 nTPM)
- LAG3: (immune cell enhanced, 11.0 nTPM)
- LAIR2: (group enriched, 19.6 nTPM)
- LAT: (group enriched, 306.9 nTPM)
- LBH: (group enriched, 86.1 nTPM)
- LCK (LCK proto-oncogene, Src family tyrosine kinase): (group enriched, 1162.8 nTPM)
- LGR6: (group enriched, 9.1 nTPM)
- LIME1: (group enriched, 412.4 nTPM)
- LOC728743: (group enriched, 3.5 nTPM)
- LY9: (group enriched, 109.8 nTPM)
- MSC: (immune cell enhanced, 25.8 nTPM)
- MT1F: (group enriched, 80.3 nTPM)
- MYO6 (myosin VI): (group enriched, 3.1 nTPM)
- NKG7: (group enriched, 4296.3 nTPM)
- NMT2 (N-myristoyltransferase 2): (group enriched, 12.8 nTPM)
- NMUR1: (group enriched, 8.7 nTPM)
- NPDC1: (group enriched, 18.9 nTPM)
- NSG1: (group enriched, 34.8 nTPM)
- OSBPL5: (group enriched, 3.3 nTPM)
- P3H4: (group enriched, 2.6 nTPM)
- PBX4: (group enriched, 1.9 nTPM)
- PCSK1N: (group enriched, 4.9 nTPM)
- PDCD1: (group enriched, 12.4 nTPM)
- PDGFD: (group enriched, 7.2 nTPM)
- PLCG1: (group enriched, 3.9 nTPM)
- PODN: (group enriched, 1.4 nTPM)
- PPP2R2B: (group enriched, 6.2 nTPM)
- PRDM1 (PR/SET domain 1): (group enriched, 20.0 nTPM)
- PRF1: (group enriched, 498.2 nTPM)
- PRKCH: (group enriched, 136.2 nTPM)
- PRKCQ: (group enriched, 24.4 nTPM)
- PTGDR: (group enriched, 40.9 nTPM)
- PTPN4: (group enriched, 27.9 nTPM)
- PTPRM: (immune cell enhanced, 4.7 nTPM)
- PVRIG: (group enriched, 293.8 nTPM)
- PYHIN1: (group enriched, 74.6 nTPM)
- RALGDS: (group enriched, 17.6 nTPM)
- RASGRF2: (group enriched, 1.5 nTPM)
- RCAN2: (group enriched, 2.1 nTPM)
- RDM1: (immune cell enhanced, 2.6 nTPM)
- RGS9: (group enriched, 6.8 nTPM)
- RLN2: (group enriched, 2.3 nTPM)
- S1PR5: (group enriched, 144.8 nTPM)
- SCML4: (group enriched, 65.7 nTPM)
- SH2D1A: (group enriched, 147.5 nTPM)
- SIT1: (group enriched, 223.7 nTPM)
- SLA2: (group enriched, 27.0 nTPM)
- SLC25A42 (solute carrier family 25 member 42): (group enriched, 2.4 nTPM)
- SLC35G2: (immune cell enhanced, 1.0 nTPM)
- SLFN5: (group enriched, 28.9 nTPM)
- SPEF2: (group enriched, 3.4 nTPM)
- SPOCK2: (group enriched, 36.1 nTPM)
- TAFA1: (group enriched, 4.4 nTPM)
- TCF7: (group enriched, 29.2 nTPM)
- TGFBR3 (transforming growth factor beta receptor 3): (group enriched, 19.2 nTPM)
- THEMIS: (group enriched, 48.9 nTPM)
- TIMD4: (group enriched, 2.5 nTPM)
- TJP3: (group enriched, 2.4 nTPM)
- TLR3: (immune cell enhanced, 3.1 nTPM)
- TM4SF19: (group enriched, 3.9 nTPM)
- TMEM171: (group enriched, 8.2 nTPM)
- TNFRSF25: (group enriched, 2.2 nTPM)
- TNFRSF9: (group enriched, 9.4 nTPM)
- TNIP3: (immune cell enhanced, 6.2 nTPM)
- TRAC: (group enriched, 2508.6 nTPM)
- TRAJ1: (immune cell enhanced, 3.7 nTPM)
- TRAJ10: (group enriched, 239.2 nTPM)
- TRAJ13: (group enriched, 59.1 nTPM)
- TRAJ14: (group enriched, 10.2 nTPM)
- TRAJ16 (T cell receptor alpha joining 16): (group enriched, 52.7 nTPM)
- TRAJ18: (group enriched, 37.8 nTPM)
- TRAJ19: (immune cell enhanced, 1.7 nTPM)
- TRAJ2: (immune cell enhanced, 2.7 nTPM)
- TRAJ20: (group enriched, 194.5 nTPM)
- TRAJ24: (group enriched, 65.0 nTPM)
- TRAJ25: (group enriched, 5.5 nTPM)
- TRAJ26: (group enriched, 77.5 nTPM)
- TRAJ27: (group enriched, 106.1 nTPM)
- TRAJ29: (group enriched, 130.7 nTPM)
- TRAJ3: (group enriched, 172.5 nTPM)
- TRAJ30: (group enriched, 130.1 nTPM)
- TRAJ31: (group enriched, 74.2 nTPM)
- TRAJ32: (group enriched, 130.9 nTPM)
- TRAJ34: (group enriched, 94.9 nTPM)
- TRAJ35: (group enriched, 41.9 nTPM)
- TRAJ36: (group enriched, 53.7 nTPM)
- TRAJ37: (group enriched, 72.7 nTPM)
- TRAJ4 (T cell receptor alpha joining 4): (group enriched, 165.0 nTPM)
- TRAJ40: (group enriched, 93.4 nTPM)
- TRAJ41: (group enriched, 78.0 nTPM)
- TRAJ42: (group enriched, 100.6 nTPM)
- TRAJ43: (group enriched, 247.5 nTPM)
- TRAJ44: (group enriched, 64.6 nTPM)
- TRAJ45: (group enriched, 151.6 nTPM)
- TRAJ47: (group enriched, 87.4 nTPM)
- TRAJ48: (group enriched, 71.4 nTPM)
- TRAJ49: (group enriched, 121.5 nTPM)
- TRAJ5: (group enriched, 125.1 nTPM)
- TRAJ53: (group enriched, 38.7 nTPM)
- TRAJ54: (group enriched, 115.3 nTPM)
- TRAJ56: (group enriched, 52.1 nTPM)
- TRAJ57: (group enriched, 75.0 nTPM)
- TRAJ58: (group enriched, 41.0 nTPM)
- TRAJ6: (group enriched, 143.2 nTPM)
- TRAJ61: (group enriched, 4.8 nTPM)
- TRAJ7: (group enriched, 28.7 nTPM)
- TRAJ9: (group enriched, 150.7 nTPM)
- TRAV1-1: (group enriched, 27.1 nTPM)
- TRAV10: (group enriched, 43.3 nTPM)
- TRAV12-1: (group enriched, 200.0 nTPM)
- TRAV12-2: (group enriched, 87.7 nTPM)
- TRAV13-2: (group enriched, 57.4 nTPM)
- TRAV14DV4: (group enriched, 78.1 nTPM)
- TRAV17: (group enriched, 63.7 nTPM)
- TRAV18 (T cell receptor alpha variable 18): (group enriched, 6.3 nTPM)
- TRAV19: (group enriched, 45.6 nTPM)
- TRAV20: (group enriched, 94.6 nTPM)
- TRAV21: (group enriched, 233.8 nTPM)
- TRAV24: (group enriched, 47.5 nTPM)
- TRAV25: (group enriched, 20.9 nTPM)
- TRAV26-2: (group enriched, 80.5 nTPM)
- TRAV27: (group enriched, 59.0 nTPM)
- TRAV29DV5: (group enriched, 126.5 nTPM)
- TRAV3: (group enriched, 33.6 nTPM)
- TRAV30 (T cell receptor alpha variable 30): (group enriched, 21.4 nTPM)
- TRAV34: (group enriched, 4.5 nTPM)
- TRAV36DV7 (T cell receptor alpha variable 36/delta variable 7): (group enriched, 21.9 nTPM)
- TRAV38-1: (group enriched, 21.9 nTPM)
- TRAV38-2DV8: (group enriched, 113.4 nTPM)
- TRAV39: (group enriched, 27.2 nTPM)
- TRAV4: (group enriched, 124.1 nTPM)
- TRAV40 (T cell receptor alpha variable 40): (group enriched, 3.2 nTPM)
- TRAV5: (group enriched, 77.4 nTPM)
- TRAV6: (group enriched, 19.0 nTPM)
- TRAV8-1: (group enriched, 20.6 nTPM)
- TRAV8-2: (group enriched, 81.1 nTPM)
- TRAV8-4: (group enriched, 101.8 nTPM)
- TRAV8-6: (group enriched, 64.2 nTPM)
- TRBJ1-2: (group enriched, 335.4 nTPM)
- TRBJ1-5 (T cell receptor beta joining 1-5): (group enriched, 446.5 nTPM)
- TRBJ2-2: (group enriched, 332.9 nTPM)
- TRBJ2-2P (T cell receptor beta joining 2-2P (non-functional)): (group enriched, 549.2 nTPM)
- TRBJ2-3: (group enriched, 1157.0 nTPM)
- TRBJ2-7: (group enriched, 2654.4 nTPM)
- TRBV10-1: (group enriched, 3.0 nTPM)
- TRBV10-2: (group enriched, 33.7 nTPM)
- TRBV10-3: (immune cell enhanced, 160.5 nTPM)
- TRBV11-1 (T cell receptor beta variable 11-1): (group enriched, 30.4 nTPM)
- TRBV11-3: (group enriched, 5.2 nTPM)
- TRBV12-3: (group enriched, 14.9 nTPM)
- TRBV12-4: (group enriched, 38.7 nTPM)
- TRBV13: (group enriched, 13.3 nTPM)
- TRBV14: (group enriched, 24.7 nTPM)
- TRBV15: (group enriched, 21.1 nTPM)
- TRBV16: (group enriched, 4.3 nTPM)
- TRBV19: (group enriched, 40.2 nTPM)
- TRBV2 (T cell receptor beta variable 2): (group enriched, 64.5 nTPM)
- TRBV20OR9-2: (group enriched, 6.3 nTPM)
- TRBV25-1: (group enriched, 13.4 nTPM)
- TRBV27 (T cell receptor beta variable 27): (group enriched, 112.3 nTPM)
- TRBV29-1: (group enriched, 83.2 nTPM)
- TRBV3-1: (group enriched, 45.9 nTPM)
- TRBV5-5: (group enriched, 28.0 nTPM)
- TRBV5-6: (group enriched, 22.9 nTPM)
- TRBV7-6 (T cell receptor beta variable 7-6): (group enriched, 42.7 nTPM)
- TRBV7-7 (T cell receptor beta variable 7-7): (group enriched, 2.5 nTPM)
- TRBV7-9: (group enriched, 81.7 nTPM)
- TRBV9: (group enriched, 21.7 nTPM)
- TRGJ1 (T cell receptor gamma joining 1): (group enriched, 259.5 nTPM)
- TRGJ2: (group enriched, 259.5 nTPM)
- TRGV2: (immune cell enhanced, 148.1 nTPM)
- TRGV8: (group enriched, 31.1 nTPM)
- UBASH3A: (group enriched, 24.8 nTPM)
- WNT1: (group enriched, 2.9 nTPM)
- XPNPEP2: (group enriched, 2.8 nTPM)
- ZAP70: (group enriched, 108.1 nTPM)
- ZNF365 (zinc finger protein 365): (group enriched, 2.7 nTPM)
- ZNF683: (immune cell enhanced, 113.0 nTPM)

Gene class: Elevated expression in memory CD8 T-cell (blood cell)
